# Jun (Jun proto-oncogene, AP-1 transcription factor subunit) (part 2 of 5)

Organism: Mus musculus
Source: TFLink, small- and large-scale evidence

Targets, continued:
Cspg4, Cspg4b, Cspg5, Cspp1, Csrnp1, Csrnp2, Csrnp3, Csrp1, Csrp2, Csrp3, Cst3, Cst7, Csta2, Csta3, Cstad, Cstb, Cstdc2, Cstdc4, Cstf1, Cstf2, Cstf2t, Cstf3, Cstl1, Ct45a, Ctbp1,
Ctbp2, Ctbs, Ctc1, Ctcf, Ctcfl, Ctdnep1, Ctdp1, Ctdsp1, Ctdsp2, Ctdspl, Ctdspl2, Ctf1, Ctf2, Cth, Cthrc1, Ctif, Ctla2a, Ctla2b, Ctnna1, Ctnna2, Ctnna3, Ctnnal1, Ctnnb1, Ctnnbip1, Ctnnbl1,
Ctnnd1, Ctnnd2, Ctns, Ctps1, Ctps2, Ctr9, Ctrb1, Ctrc, Ctsa, Ctsb, Ctsc, Ctsd, Ctse, Ctsf, Ctsg, Ctsh, Ctsk, Ctsl, Ctso, Ctss, Ctsw, Ctsz, Cttn, Cttnbp2, Cttnbp2nl,
Ctu1, Ctu2, Ctxn1, Ctxn2, Ctxnd1, Cubn, Cuedc1, Cuedc2, Cul1, Cul2, Cul3, Cul4a, Cul4b, Cul5, Cul7, Cul9, Cuta, Cutc, Cux1, Cux2, Cwc15, Cwc22, Cwc25, Cwc27, Cwf19l1,
Cwf19l2, Cwh43, Cx3cl1, Cx3cr1, Cxadr, Cxcl1, Cxcl10, Cxcl11, Cxcl12, Cxcl14, Cxcl15, Cxcl16, Cxcl2, Cxcl3, Cxcl5, Cxcr1, Cxcr2, Cxcr3, Cxcr4, Cxcr5, Cxcr6, Cxxc1, Cxxc4, Cxxc5, Cyb561,
Cyb561a3, Cyb561d1, Cyb561d2, Cyb5a, Cyb5b, Cyb5d1, Cyb5d2, Cyb5r1, Cyb5r3, Cyb5r4, Cyb5rl, Cyba, Cybb, Cybc1, Cyc1, Cycs, Cyfip1, Cyfip2, Cygb, Cyhr1, Cyld, Cyp11a1, Cyp11b1, Cyp11b2, Cyp17a1,
Cyp19a1, Cyp1a1, Cyp1b1, Cyp20a1, Cyp24a1, Cyp26a1, Cyp26b1, Cyp26c1, Cyp27a1, Cyp2ab1, Cyp2c55, Cyp2d40, Cyp2j6, Cyp2j7, Cyp2j9, Cyp2r1, Cyp2s1, Cyp2t4, Cyp2u1, Cyp39a1, Cyp3a13, Cyp46a1, Cyp4b1, Cyp4f13, Cyp4f15,
Cyp4f16, Cyp4f17, Cyp4f18, Cyp4v3, Cyp51, Cyp7b1, Cyp8b1, Cypt4, Cyren, Cyria, Cyrib, Cys1, Cysltr1, Cysltr2, Cysrt1, Cystm1, Cyth1, Cyth2, Cyth3, Cyth4, Cytip, Cyyr1, Czib, D130043K22Rik, D130052B06Rik,
D16Ertd472e, D17H6S53E, D1Pas1, D2hgdh, D3Ertd751e, D430019H16Rik, D430041D05Rik, D5Ertd579e, D630036H23Rik, D630039A03Rik, D630044L22Rik, D630045J12Rik, D6Ertd527e, D7Ertd443e, D830039M14Rik, D8Ertd738e, D930020B18Rik, D930048N14Rik, Daam1, Daam2, Dab1, Dab2, Dab2ip, Dach1, Dact1,
Dact2, Dact3, Dad1, Dag1, Dagla, Daglb, Dalrd3, Dand5, Dao, Dap, Dap3, Dapk1, Dapk2, Dapk3, Dapp1, Dars1, Dars2, Daxx, Dazap1, Dazap2, Dazl, Dbf4, Dbh, Dbi, Dbil5,
Dbn1, Dbndd1, Dbndd2, Dbnl, Dbp, Dbr1, Dbt, Dcaf1, Dcaf10, Dcaf11, Dcaf12, Dcaf13, Dcaf15, Dcaf17, Dcaf4, Dcaf5, Dcaf6, Dcaf7, Dcaf8, Dcakd, Dcbld2, Dcdc2a, Dcdc2c, Dchs1, Dck,
Dclk1, Dclk2, Dclk3, Dclre1a, Dclre1b, Dclre1c, Dcn, Dcp1a, Dcp1b, Dcp2, Dcph1, Dcps, Dcst1, Dcstamp, Dct, Dctd, Dctn1, Dctn2, Dctn3, Dctn4, Dctn5, Dctn6, Dctpp1, Dcun1d1, Dcun1d2,
Dcun1d3, Dcun1d4, Dcun1d5, Dcxr, Dda1, Ddah1, Ddah2, Ddb1, Ddb2, Ddc, Ddhd1, Ddhd2, Ddi2, Ddias, Ddit3, Ddit4, Ddit4l, Ddn, Ddost, Ddr1, Ddr2, Ddrgk1, Ddt, Ddx1, Ddx10,
Ddx11, Ddx17, Ddx18, Ddx19a, Ddx19b, Ddx20, Ddx21, Ddx23, Ddx24, Ddx25, Ddx27, Ddx31, Ddx39a, Ddx39b, Ddx3x, Ddx3y, Ddx4, Ddx41, Ddx42, Ddx43, Ddx46, Ddx47, Ddx49, Ddx50, Ddx51,
Ddx52, Ddx54, Ddx55, Ddx56, Ddx59, Ddx6, Ddx60, Deaf1, Decr1, Decr2, Dedd, Dedd2, Def6, Def8, Defa30, Defb2, Defb20, Defb21, Defb22, Defb26, Defb28, Defb30, Defb34, Defb36, Defb40,
Defb42, Defb43, Defb45, Defb46, Defb47, Defb48, Defb52, Degs1, Dek, Dele1, Dennd10, Dennd11, Dennd1a, Dennd1b, Dennd1c, Dennd2a, Dennd2b, Dennd2c, Dennd2d, Dennd3, Dennd4a, Dennd4b, Dennd4c, Dennd5a, Dennd5b,
Dennd6a, Dennd6b, Denr, Depdc1a, Depdc1b, Depdc5, Depdc7, Depp1, Deptor, Dera, Derl1, Derl2, Derl3, Derpc, Des, Desi1, Desi2, Det1, Deup1, Dexi, Dffa, Dffb, Dgat1, Dgat2, Dgcr2,
Dgcr6, Dgcr8, Dgka, Dgkd, Dgke, Dgkg, Dgkh, Dgki, Dgkq, Dgkz, Dglucy, Dguok, Dhcr24, Dhcr7, Dhdds, Dhdh, Dhfr, Dhodh, Dhps, Dhrs1, Dhrs11, Dhrs13, Dhrs2, Dhrs3, Dhrs4,
Dhrs7, Dhrs7b, Dhrs9, Dhtkd1, Dhx15, Dhx16, Dhx29, Dhx30, Dhx32, Dhx33, Dhx34, Dhx35, Dhx36, Dhx37, Dhx38, Dhx40, Dhx57, Dhx58, Dhx8, Dhx9, Diablo, Diaph1, Diaph2, Diaph3, Dicer1,
Dido1, Dimt1, Dio2, Dio3, Dip2a, Dip2b, Dip2c, Dipk1a, Dipk1b, Dipk1c, Dipk2a, Dipk2b, Diras2, Dis3, Dis3l, Dis3l2, Disc1, Disp1, Disp2, Disp3, Dixdc1, Dkc1, Dkk1, Dkkl1, Dlat,
Dlc1, Dld, Dlec1, Dleu7, Dlg1, Dlg2, Dlg3, Dlg4, Dlg5, Dlgap1, Dlgap2, Dlgap3, Dlgap4, Dlgap5, Dlk1, Dlk2, Dll1, Dll3, Dlst, Dlx1, Dlx2, Dlx4, Dlx5, Dlx6, Dmac1,
Dmac2, Dmac2l, Dmap1, Dmc1, Dmd, Dmgdh, Dmkn, Dmpk, Dmrt1, Dmrt2, Dmrta1, Dmrta2, Dmrtb1, Dmrtc2, Dmtf1, Dmtn, Dmwd, Dmxl1, Dmxl2, Dna2, Dnaaf1, Dnaaf10, Dnaaf19, Dnaaf2, Dnaaf3,
Dnaaf4, Dnaaf5, Dnaaf6, Dnah1, Dnah10, Dnah12, Dnah14, Dnah17, Dnah2, Dnah6, Dnah7a, Dnah7b, Dnah7c, Dnah9, Dnai1, Dnai2, Dnai3, Dnai4, Dnai7, Dnaja1, Dnaja2, Dnaja3, Dnaja4, Dnajb1, Dnajb11,
Dnajb12, Dnajb13, Dnajb14, Dnajb2, Dnajb3, Dnajb4, Dnajb5, Dnajb6, Dnajb7, Dnajb9, Dnajc1, Dnajc10, Dnajc11, Dnajc12, Dnajc13, Dnajc14, Dnajc15, Dnajc16, Dnajc17, Dnajc18, Dnajc19, Dnajc2, Dnajc21, Dnajc22, Dnajc24,
Dnajc25, Dnajc27, Dnajc28, Dnajc3, Dnajc30, Dnajc4, Dnajc5, Dnajc5b, Dnajc5g, Dnajc6, Dnajc7, Dnajc8, Dnajc9, Dnal1, Dnal4, Dnali1, Dnase1, Dnase1l1, Dnase1l3, Dnase2a, Dnase2b, Dnd1, Dner, Dnhd1, Dnlz,
Dnm1, Dnm1l, Dnm2, Dnm3, Dnmbp, Dnmt1, Dnmt3a, Dnmt3b, Dnmt3l, Dnpep, Dnph1, Dnttip1, Dnttip2, Doc2a, Doc2b, Doc2g, Dock1, Dock10, Dock11, Dock2, Dock3, Dock4, Dock5, Dock6, Dock7,
Dock8, Dock9, Dohh, Dok1, Dok2, Dok3, Dok4, Dok6, Dok7, Dolk, Dolpp1, Donson, Dop1a, Dop1b, Dot1l, Dpagt1, Dpcd, Dpep1, Dpep2, Dpf1, Dpf2, Dpf3, Dph1, Dph2, Dph3,
Dph5, Dph6, Dph7, Dpm1, Dpm2, Dpm3, Dpp3, Dpp4, Dpp6, Dpp7, Dpp8, Dpp9, Dpy19l1, Dpy19l3, Dpy19l4, Dpy30, Dpys, Dpysl2, Dpysl3, Dpysl4, Dpysl5, Dqx1, Dr1, Dram1, Dram2,
Drap1, Drc1, Drc10, Drc11, Drc12, Drc2, Drc3, Drc4, Drc7, Drc8, Drd1, Drd2, Drd3, Drg1, Drg2, Drosha, Dsc1, Dsc2, Dsc3, Dscc1, Dse, Dsel, Dsg1a, Dsg1c, Dsg2,
Dsg3, Dsn1, Dsp, Dst, Dstn, Dstyk, Dtd1, Dtd2, Dtl, Dtnb, Dtnbp1, Dtwd1, Dtwd2, Dtx1, Dtx2, Dtx3, Dtx3l, Dtx4, Dtymk, Duox2, Duoxa1, Duoxa2, Dus1l, Dus2, Dus3l,
Dus4l, Dusp1, Dusp10, Dusp11, Dusp12, Dusp13, Dusp14, Dusp15, Dusp16, Dusp18, Dusp19, Dusp2, Dusp21, Dusp22, Dusp23, Dusp26, Dusp28, Dusp29, Dusp3, Dusp4, Dusp5, Dusp6, Dusp7, Dusp8, Dut,
Dux, Dvl1, Dvl2, Dvl3, Dxo, Dydc1, Dym, Dynap, Dync1h1, Dync1i2, Dync1li1, Dync1li2, Dync2h1, Dync2i1, Dync2li1, Dynll1, Dynll2, Dynlrb1, Dynlrb2, Dynlt1, Dynlt2b, Dynlt3, Dynlt4, Dynlt5, Dyrk1a,
Dyrk1b, Dyrk2, Dyrk3, Dyrk4, Dysf, Dzank1, Dzip1, Dzip1l, Dzip3, E030018B13Rik, E030025P04Rik, E030030I06Rik, E130114P18Rik, E130116L18Rik, E130208F15Rik, E230025N22Rik, E2f1, E2f2, E2f3, E2f4, E2f5, E2f6, E2f7, E2f8, E330034G19Rik,
E4f1, Eaf1, Eaf2, Eapp, Ear14, Ears2, Ebag9, Ebf1, Ebf2, Ebf4, Ebi3, Ebna1bp2, Ebp, Ebpl, Ecd, Ece1, Ece2, Ecel1, Ech1, Echdc1, Echdc2, Echdc3, Echs1, Eci1, Eci2,
Ecm1, Ecpas, Ecrg4, Ecscr, Ecsit, Ect2, Ect2l, Eda, Eda2r, Edc3, Edc4, Eddm13, Edem1, Edem2, Edem3, Edf1, Edil3, Edn1, Edn3, Ednra, Ednrb, Edrf1, Eea1, Eed, Eef1a1,
Eef1a2, Eef1akmt1, Eef1akmt2, Eef1akmt3, Eef1akmt4, Eef1b2, Eef1d, Eef1e1, Eef1g, Eef2, Eef2k, Eef2kmt, Eefsec, Eeig1, Eeig2, Eepd1, Efcab11, Efcab12, Efcab14, Efcab3, Efcab5, Efcab6, Efcab7, Efcab9, Efcc1,
Efemp2, Efhb, Efhc1, Efhd1, Efhd2, Efl1, Efna1, Efna3, Efna5, Efnb1, Efnb2, Efnb3, Efr3a, Efr3b, Efs, Eftud2, Egf, Egfem1, Egfl7, Egfl8, Egflam, Egfr, Egln1, Egln2, Egln3,
Egr1, Egr2, Egr3, Egr4, Ehbp1, Ehbp1l1, Ehd1, Ehd2, Ehd3, Ehd4, Ehf, Ehmt1, Ehmt2, Ei24, Eid1, Eid2, Eid2b, Eif1, Eif1a, Eif1ad, Eif1ax, Eif1b, Eif2a, Eif2ak1, Eif2ak2,
Eif2ak3, Eif2ak4, Eif2b1, Eif2b2, Eif2b3, Eif2b4, Eif2b5, Eif2d, Eif2s1, Eif2s2, Eif2s3x, Eif3a, Eif3b, Eif3c, Eif3d, Eif3e, Eif3f, Eif3g, Eif3h, Eif3i, Eif3j1, Eif3j2, Eif3k, Eif3l, Eif3m,
Eif4a1, Eif4a2, Eif4a3, Eif4b, Eif4e, Eif4e2, Eif4e3, Eif4ebp1, Eif4ebp2, Eif4enif1, Eif4g1, Eif4g2, Eif4g3, Eif4h, Eif5, Eif5a, Eif5a2, Eif5b, Eif6, Eipr1, Elac1, Elac2, Elane, Elapor1, Elapor2,
Elavl1, Elavl2, Elavl4, Elf1, Elf2, Elf3, Elf4, Elf5, Elk1, Elk3, Elk4, Ell, Ell2, Ell3, Elmo1, Elmo2, Elmo3, Elmod2, Elmod3, Eln, Eloa, Elob, Elobl, Eloc, Elof1,
Elovl1, Elovl2, Elovl3, Elovl4, Elovl5, Elovl6, Elovl7, Elp1, Elp2, Elp3, Elp4, Elp5, Elp6, Emb, Emc1, Emc10, Emc2, Emc3, Emc4, Emc6, Emc7, Emc8, Emc9, Emcn, Emd,
Eme1, Eme2, Emg1, Emid1, Emilin1, Emilin2, Eml1, Eml2, Eml3, Eml4, Eml5, Eml6, Emp1, Emp3, Emsy, Emx1, Emx2, En1, Enah, Enc1, Endod1, Endog, Endou, Endov, Eng,
Engase, Enho, Enkd1, Enkur, Eno1, Eno2, Eno3, Eno4, Enoph1, Enox1, Enpep, Enpp1, Enpp2, Enpp4, Enpp5, Ensa, Enthd1, Entpd1, Entpd2, Entpd3, Entpd5, Entpd6, Entpd7, Entpd8, Entr1,
Entrep1, Entrep2, Entrep3, Eny2, Eogt, Eomes, Ep300, Ep400, Epas1, Epb41, Epb41l1, Epb41l2, Epb41l3, Epb41l4a, Epb41l4b, Epb41l5, Epb42, Epc1, Epc2, Epdr1, Epg5, Epha1, Epha10, Epha2, Epha3,
Epha4, Epha6, Epha7, Ephb2, Ephb3, Ephb4, Ephb6, Ephx1, Ephx2, Ephx3, Ephx4, Epm2a, Epm2aip1, Epn1, Epn3, Epo, Epop, Epor, Eprs1, Eps15, Eps15l1, Eps8, Eps8l1, Eps8l2, Epsti1,
Eqtn, Eral1, Erap1, Erbb2, Erbb3, Erbb4, Erbin, Erc1, Erc2, Ercc1, Ercc2, Ercc3, Ercc4, Ercc5, Ercc6, Ercc6l, Ercc6l2, Ercc8, Ereg, Erfe, Erg, Erg28, Ergic1, Ergic2, Ergic3,
Erh, Eri1, Eri2, Eri3, Erich1, Erich2, Erich3, Erich4, Erich6, Erlec1, Erlin1, Erlin2, Ermap, Ermard, Ermardl1, Ermardl2, Ermn, Ermp1, Ern1, Ern2, Ero1a, Ero1b, Erp27, Erp29, Erp44,
Errfi1, Esam, Esco1, Esco2, Esd, Esf1, Esm1, Esp1, Esp4, Espl1, Espn, Espnl, Esr1, Esr2, Esrp1, Esrp2, Esrra, Esrrb, Ess2, Esyt1, Esyt2, Esyt3, Etaa1, Etf1, Etfa,
Etfb, Etfbkmt, Etfdh, Etfrf1, Ethe1, Etl4, Etnk1, Etnk2, Ets1, Ets2, Etv1, Etv3, Etv4, Etv5, Etv6, Eva1a, Eva1b, Eva1c, Evc, Evc2, Evi2a, Evi2b, Evi5, Evi5l, Evl,
Evpl, Evx1, Ewsr1, Exd1, Exd2, Exo1, Exo5, Exoc1, Exoc1l, Exoc2, Exoc3, Exoc3l4, Exoc4, Exoc5, Exoc6, Exoc6b, Exoc7, Exoc8, Exog, Exosc1, Exosc10, Exosc2, Exosc3, Exosc4, Exosc5,
Exosc7, Exosc8, Exosc9, Ext1, Ext2, Extl1, Extl2, Extl3, Eya1, Eya2, Eya3, Ezh1, Ezh2, Ezr, F10, F11, F11r, F12, F13a1, F13b, F2, F2r, F2rl1, F2rl2, F2rl3,
F3, F5, F8, F8a, F930017D23Rik, Fa2h, Faah, Faap100, Faap20, Faap24, Fabp12, Fabp3, Fabp4, Fabp5, Fabp6, Fabp7, Fabp9, Fadd, Fads1, Fads2, Fads3, Fads6, Faf1, Faf2, Fah,
Fahd1, Fahd2a, Faim, Fam107a, Fam107b, Fam110a, Fam110b, Fam110c, Fam110d, Fam111a, Fam114a1, Fam114a2, Fam117a, Fam117b, Fam120a, Fam120b, Fam120c, Fam124a, Fam124b, Fam131a, Fam131b, Fam133b, Fam135a, Fam13b, Fam149a,
Fam149b, Fam151b, Fam161a, Fam161b, Fam162a, Fam163a, Fam163b, Fam167a, Fam167b, Fam168a, Fam168b, Fam169a, Fam169b, Fam171a1, Fam171a2, Fam171b, Fam174a, Fam174c, Fam178b, Fam180a, Fam181a, Fam184a, Fam184b, Fam185a, Fam186a,
Fam186b, Fam187a, Fam187b, Fam193a, Fam193b, Fam199x, Fam204a, Fam209, Fam20a, Fam20b, Fam20c, Fam216a, Fam216b, Fam217b, Fam219a, Fam219b, Fam220a, Fam221a, Fam221b, Fam222a, Fam222b, Fam227a, Fam227b, Fam228a, Fam228b,
Fam229a, Fam229b, Fam234a, Fam234b, Fam237b, Fam241a, Fam241b, Fam24a, Fam25a, Fam32a, Fam3a, Fam3b, Fam3c, Fam43a, Fam43b, Fam47c, Fam47e, Fam50a, Fam50b, Fam53a, Fam53b, Fam53c, Fam72a, Fam76a, Fam76b,
Fam78a, Fam78b, Fam81a, Fam89a, Fam89b, Fam8a1, Fam90a1b, Fam91a1, Fam98a, Fam98b, Fam98c, Fan1, Fanca, Fancb, Fancc, Fancd2, Fance, Fancf, Fancg, Fanci, Fancl, Fancm, Fank1, Far1, Far2,
Farp1, Farp2, Fars2, Farsa, Farsb, Fas, Fasl, Fasn, Fastk, Fastkd1, Fastkd2, Fastkd3, Fastkd5, Fat1, Fat4, Fau, Faxc, Faxdc2, Fbf1, Fbh1, Fbl, Fblim1, Fbll1, Fbln1, Fbln2,
Fbln5, Fbln7, Fbn1, Fbp2, Fbrsl1, Fbxl12, Fbxl13, Fbxl14, Fbxl15, Fbxl16, Fbxl17, Fbxl18, Fbxl19, Fbxl2, Fbxl20, Fbxl21, Fbxl3, Fbxl4, Fbxl5, Fbxl6, Fbxl7, Fbxl8, Fbxl9, Fbxo10, Fbxo11,
Fbxo15, Fbxo17, Fbxo2, Fbxo21, Fbxo22, Fbxo24, Fbxo25, Fbxo27, Fbxo28, Fbxo3, Fbxo30, Fbxo31, Fbxo32, Fbxo33, Fbxo34, Fbxo36, Fbxo38, Fbxo39, Fbxo4, Fbxo40, Fbxo41, Fbxo42, Fbxo43, Fbxo44, Fbxo45,
Fbxo46, Fbxo47, Fbxo48, Fbxo5, Fbxo6, Fbxo7, Fbxo8, Fbxo9, Fbxw10, Fbxw11, Fbxw16, Fbxw17, Fbxw18, Fbxw2, Fbxw21, Fbxw24, Fbxw26, Fbxw27, Fbxw4, Fbxw5, Fbxw7, Fbxw8, Fbxw9, Fcamr, Fcer1g,
Fcf1, Fcgbp, Fcgbpl1, Fcgr1, Fcgr2b, Fcgr3, Fcgr4, Fcgrt, Fcho1, Fcho2, Fchsd1, Fchsd2, Fcna, Fcnb, Fcor, Fcrl1, Fcrl2, Fcrl5, Fcrl6, Fcrla, Fcrlb, Fcsk, Fdft1, Fdps, Fdx1,
Fdx2, Fdxacb1, Fdxr, Fech, Fem1a, Fem1al, Fem1b, Fem1c, Fen1, Fer, Fer1l4, Fer1l5, Fermt1, Fermt2, Fermt3, Ferry3, Fes, Fetub, Fev, Fez1, Fez2, Fezf1, Ffar1, Ffar2, Ffar4,
Fga, Fgd1, Fgd2, Fgd3, Fgd4, Fgd5, Fgd6, Fgf1, Fgf10, Fgf12, Fgf13, Fgf14, Fgf15, Fgf16, Fgf17, Fgf18, Fgf2, Fgf20, Fgf21, Fgf23, Fgf5, Fgf7, Fgf8, Fgf9, Fgfbp3,
Fgfr1, Fgfr1op2, Fgfr2, Fgfr3, Fgfr4, Fgfrl1, Fggy, Fgl2, Fgr, Fh1, Fhad1, Fhdc1, Fhip1a, Fhip1b, Fhip2a, Fhip2b, Fhit, Fhl1, Fhl2, Fhl3, Fhl4, Fhod1, Fhod3, Fibcd1, Ficd,
Fig4, Fignl1, Filip1, Filip1l, Fimp1, Fip1l1, Fis1, Fitm1, Fitm2, Fiz1, Fkbp10, Fkbp11, Fkbp14, Fkbp15, Fkbp1a, Fkbp1b, Fkbp2, Fkbp3, Fkbp4, Fkbp5, Fkbp7, Fkbp8, Fkbp9, Fkbpl, Fkrp,
Fktn, Flacc1, Flad1, Flcn, Flg, Fli1, Flii, Flna, Flnb, Flnc, Flot1, Flot2, Flrt2, Flrt3, Flt1, Flt3, Flt3l, Flt4, Flvcr1, Flvcr2, Flywch1, Flywch2, Fmc1, Fmn1, Fmn2,
Fmnl1, Fmnl2, Fmnl3, Fmo1, Fmo2, Fmo3, Fmo4, Fmo5, Fmo9, Fmod, Fmr1, Fn1, Fn3k, Fn3krp, Fnbp1, Fnbp1l, Fnbp4, Fnd3c2, Fndc1, Fndc3a, Fndc3b, Fndc3c1, Fndc4, Fndc5, Fndc7,
Fndc9, Fnip1, Fnip2, Fnta, Fntb, Focad, Folr1, Folr2, Fos, Fosb, Fosl1, Fosl2, Foxa1, Foxa3, Foxb2, Foxc1, Foxc2, Foxd1, Foxd2, Foxe3, Foxf1, Foxh1, Foxi2, Foxi3, Foxj1,
Foxj2, Foxj3, Foxk1, Foxk2, Foxl1, Foxm1, Foxn1, Foxn2, Foxn3, Foxn4, Foxo1, Foxo3, Foxo4, Foxo6, Foxp1, Foxp2, Foxp4, Foxr2, Foxred1, Foxred2, Foxs1, Fpgs, Fpgt, Fpr1, Fpr2,
Fpr3, Fra10ac1, Fras1, Frat1, Frat2, Frem1, Frg1, Frg2f1, Frk, Frmd3, Frmd4a, Frmd4b, Frmd5, Frmd6, Frmd8, Frmpd1, Frmpd4, Frrs1, Frs2, Frs3, Fry, Fryl, Frzb, Fsbp, Fscn1,
Fscn2, Fsd1, Fsd1l, Fshb, Fshr, Fsip1, Fsip2, Fstl1, Fstl3, Fstl4, Fstl5, Ftcd, Ftdc1, Ftdc2, Fth1, Ftl1, Ftmt, Fto, Ftsj1, Ftsj3, Fubp1, Fubp3, Fuca1, Fuca2, Fundc1,
Fundc2, Fuom, Furin, Fus, Fut1, Fut10, Fut2b, Fut4, Fut7, Fut8, Fut9, Fuz, Fv1, Fxn, Fxr1, Fxr2, Fxyd1, Fxyd2, Fxyd3, Fxyd4, Fxyd5, Fxyd6, Fxyd7, Fyb1, Fyco1,
Fyn, Fyttd1, Fzd1, Fzd10, Fzd2, Fzd3, Fzd4, Fzd5, Fzd6, Fzd7, Fzd8, Fzd9, Fzr1, G0s2, G2e3, G3bp1, G3bp2, G430049J08Rik, G430095P16Rik, G6pc3, G6pdx, Gaa, Gab1, Gab2, Gab3,
Gabarap, Gabarapl1, Gabarapl2, Gabbr1, Gabbr2, Gabpa, Gabpb1, Gabpb2, Gabra1, Gabra2, Gabra4, Gabra5, Gabrb1, Gabrb2, Gabrb3, Gabrd, Gabre, Gabrg1, Gabrp, Gabrq, Gabrr1, Gabrr2, Gad1, Gadd45a, Gadd45b,
Gadd45g, Gadd45gip1, Gak, Gal3st1, Gal3st2, Galc, Gale, Galk1, Galk2, Galm, Galns, Galnt1, Galnt10, Galnt11, Galnt14, Galnt15, Galnt16, Galnt17, Galnt2, Galnt3, Galnt4, Galnt5, Galnt6, Galnt7, Galnt9,
Galntl5, Galp, Galr1, Galr2, Galr3, Galt, Gamt, Gan, Ganab, Ganc, Gap43, Gapdh, Gapdhs, Gapt, Gapvd1, Gar1, Garem1, Garem2, Garin1a, Garin1b, Garin2, Garin3, Garin4, Garin5a, Garnl3,
Garre1, Gars1, Gart, Gas1, Gas2, Gas2l1, Gas2l2, Gas2l3, Gas6, Gas7, Gask1b, Gast, Gata2, Gata3, Gata3os, Gata3un, Gata4, Gata5, Gata6, Gatad1, Gatad2a, Gatad2b, Gatb, Gatc, Gatd1,
Gatd3a, Gatm, Gba1, Gba2, Gbe1, Gbf1, Gbgt1, Gbp11, Gbp2, Gbp4, Gbp5, Gbp6, Gbp7, Gbp8, Gbp9, Gca, Gcat, Gcc1, Gcc2, Gcdh, Gcfc2, Gch1, Gchfr, Gck, Gckr,
Gclc, Gclm, Gcm2, Gcn1, Gcnt1, Gcnt2, Gcnt4, Gcnt7, Gcsam, Gcsh, Gda, Gdap1l1, Gdap2, Gdf1, Gdf10, Gdf11, Gdf15, Gdf2, Gdf3, Gdf6, Gdf7, Gdf9, Gdi1, Gdi2, Gdnf,
Gdpd1, Gdpd2, Gdpd3, Gdpd5, Gdpgp1, Gem, Gemin2, Gemin4, Gemin5, Gemin6, Gemin7, Gemin8, Gen1, Get1, Get3, Get4, Gfap, Gfer, Gfi1b, Gfm1, Gfm2, Gfod1, Gfod2, Gfpt1, Gfpt2,
Gfra1, Gfra2, Gfra4, Gfus, Gfy, Gga1, Gga2, Gga3, Ggact, Ggct, Ggcx, Ggh, Ggn, Ggnbp1, Ggnbp2, Ggps1, Ggt1, Ggt5, Ggt6, Ggt7, Ggta1, Ghdc, Ghitm, Ghr, Ghrh,
Ghrl, Ghsr, Gid4, Gid8, Gigyf1, Gigyf2, Gimap4, Gimap5, Gimap6, Gimap7, Gimap8, Gimd1, Gin1, Ginm1, Gins1, Gins2, Gins3, Gins4, Gip, Gipc1, Gipc2, Gipc3, Gipr, Git1, Git2,
Gja1, Gja3, Gja5, Gja6, Gjb3, Gjb4, Gjb5, Gjb6, Gjc1, Gjc2, Gjd2, Gjd3, Gk, Gk5, Gkap1, Gla, Glb1, Glb1l, Glb1l2, Glcci1, Glce, Gle1, Glg1, Gli1, Gli2,
Gli3, Glipr1, Glipr1l1, Glipr2, Glis1, Glis2, Glis3, Glmn, Glmp, Glo1, Glod4, Glod5, Glp2r, Glra1, Glra3, Glrp1, Glrx, Glrx2, Glrx3, Glrx5, Gls, Gls2, Glt28d2, Glt6d2, Glt8d1,
Glt8d2, Gltp, Gltpd2, Glud1, Glul, Glyat, Glyatl3, Glyctk, Glyr1, Gm10032, Gm10113, Gm10118, Gm10135, Gm10160, Gm10190, Gm10277, Gm10300, Gm10306, Gm10382, Gm10384, Gm10392, Gm10401, Gm10428, Gm10447, Gm10490,
Gm10549, Gm10577, Gm10642, Gm10643, Gm10644, Gm10645, Gm10699, Gm10715, Gm10717, Gm10718, Gm10719, Gm10720, Gm10722, Gm10754, Gm10762, Gm10775, Gm10778, Gm10782, Gm10797, Gm10800, Gm10840, Gm10845, Gm10912, Gm10941, Gm10944,
Gm10961, Gm10964, Gm11027, Gm11034, Gm11042, Gm11096, Gm11110, Gm11111, Gm11146, Gm11168, Gm11175, Gm11214, Gm1123, Gm11541, Gm11627, Gm11733, Gm11939, Gm11992, Gm12117, Gm12185, Gm12258, Gm12353, Gm12689, Gm12695, Gm12728,
Gm128, Gm12830, Gm13030, Gm13090, Gm13199, Gm13283, Gm13547, Gm136, Gm13889, Gm14137, Gm14305, Gm14322, Gm14325, Gm14326, Gm14401, Gm14403, Gm14410, Gm14412, Gm14418, Gm14548, Gm15217, Gm1527, Gm15446, Gm15517, Gm15557,
Gm1587, Gm16181, Gm16223, Gm16253, Gm17268, Gm17324, Gm17349, Gm17374, Gm17416, Gm17472, Gm17606, Gm17617, Gm17651, Gm17720, Gm19345, Gm19426, Gm19684, Gm20390, Gm20403, Gm20422, Gm20431, Gm20441, Gm20449, Gm20458, Gm20479,
Gm20489, Gm20503, Gm20509, Gm20517, Gm20518, Gm20521, Gm20532, Gm20547, Gm20604, Gm20661, Gm20662, Gm20695, Gm20696, Gm20708, Gm20715, Gm20721, Gm20730, Gm21190, Gm21411, Gm21738, Gm2174, Gm21834, Gm21905, Gm21969, Gm21972,
Gm21974, Gm21976, Gm21981, Gm21983, Gm21985, Gm21992, Gm26566, Gm266, Gm26620, Gm26920, Gm26938, Gm26965, Gm26992, Gm27021, Gm27027, Gm27029, Gm28036, Gm28041, Gm28042, Gm28043, Gm28044, Gm28047, Gm28051, Gm28053, Gm28305,
Gm28308, Gm28434, Gm28557, Gm28778, Gm29094, Gm29394, Gm29427, Gm29609, Gm2a, Gm3086, Gm3625, Gm37240, Gm37389, Gm37988, Gm4131, Gm42674, Gm42688, Gm42791, Gm42878, Gm42957, Gm43302, Gm43518, Gm43552, Gm43720, Gm43738,
Gm44503, Gm4553, Gm4707, Gm4791, Gm4847, Gm4861, Gm4871, Gm4894, Gm4922, Gm49342, Gm49486, Gm49948, Gm5089, Gm5105, Gm5111, Gm5113, Gm5134, Gm5141, Gm5142, Gm5148, Gm5150, Gm525, Gm527, Gm5431, Gm5444,
Gm5447, Gm5464, Gm5468, Gm5475, Gm5478, Gm5617, Gm5622, Gm5916, Gm6034, Gm614, Gm6309, Gm6569, Gm6658, Gm6899, Gm7008, Gm7694, Gm7945, Gm8113, Gm8220, Gm826, Gm8369, Gm867, Gm973, Gm9776, Gm9821,
Gm9837, Gm9903, Gm9918, Gm9922, Gm9925, Gm9936, Gm9945, Gm9949, Gm9955, Gm9958, Gm9961, Gm9978, Gm9996, Gmcl1, Gmds, Gmeb1, Gmeb2, Gmfb, Gmfg, Gmip, Gml, Gml2, Gmnc, Gmnn, Gmppa,
Gmppb, Gmpr, Gmpr2, Gmps, Gna11, Gna12, Gna13, Gna14, Gna15, Gnai2, Gnai3, Gnal, Gnao1, Gnaq, Gnas, Gnat1, Gnat2, Gnat3, Gnaz, Gnb1, Gnb1l, Gnb2, Gnb3, Gnb4, Gnb5,
Gne, Gng10, Gng11, Gng12, Gng13, Gng2, Gng3, Gng4, Gng5, Gng7, Gng8, Gngt2, Gnl1, Gnl2, Gnl3, Gnl3l, Gnmt, Gnpat, Gnpda1, Gnpda2, Gnpnat1, Gnptab, Gnptg, Gnrh1, Gnrhr,
Gns, Golga1, Golga2, Golga3, Golga4, Golga5, Golga7, Golgb1, Golim4, Golm1, Golm2, Golph3, Golph3l, Golt1a, Golt1b, Gon4l, Gon7, Gopc, Gorab, Gorasp1, Gorasp2, Gosr1, Gosr2, Got1, Got1l1,
Got2, Gp1bb, Gpaa1, Gpalpp1, Gpam, Gpank1, Gpat3, Gpat4, Gpatch1, Gpatch11, Gpatch2, Gpatch2l, Gpatch3, Gpatch4, Gpatch8, Gpbar1, Gpbp1, Gpbp1l1, Gpc1, Gpc2, Gpc5, Gpc6, Gpcpd1, Gpd1, Gpd1l,
Gpd2, Gper1, Gpha2, Gphn, Gphr, Gpi1, Gpkow, Gpm6b, Gpn1, Gpn2, Gpn3, Gpnmb, Gpr107, Gpr108, Gpr119, Gpr132, Gpr135, Gpr137, Gpr137b, Gpr137c, Gpr139, Gpr141, Gpr141b, Gpr146, Gpr149,
Gpr15, Gpr150, Gpr153, Gpr155, Gpr157, Gpr15lg, Gpr160, Gpr161, Gpr162, Gpr17, Gpr171, Gpr174, Gpr176, Gpr18, Gpr180, Gpr183, Gpr19, Gpr21, Gpr3, Gpr31, Gpr34, Gpr35, Gpr37, Gpr39, Gpr4,
Gpr45, Gpr55, Gpr6, Gpr61, Gpr62, Gpr63, Gpr65, Gpr68, Gpr83, Gpr84, Gpr85, Gprasp1, Gprasp3, Gprc5a, Gprc5b, Gprc5c, Gprc5d, Gprc6a, Gprin1, Gprin3, Gps1, Gps2, Gpsm1, Gpsm2, Gpsm3,
Gpt, Gpt2, Gpx1, Gpx3, Gpx4, Gpx6, Gpx7, Gpx8, Gramd1a, Gramd1b, Gramd1c, Gramd2a, Gramd2b, Gramd4, Grap, Grap2, Grb10, Grb14, Grb2, Grb7, Grcc10, Greb1, Greb1l, Grem1, Grep1,
Grhl1, Grhl2, Grhl3, Grhpr, Gria1, Gria3, Gria4, Grid1, Grid2ip, Grik1, Grik4, Grik5, Grin1, Grin2a, Grin2b, Grin2c, Grin2d, Grin3a, Grin3b, Grina, Grip1, Grip2, Gripap1, Grk1, Grk2,
Grk3, Grk4, Grk5, Grk6, Grm1, Grm2, Grm3, Grm4, Grm6, Grm7, Grm8, Grn, Grp, Grpel1, Grpel2, Grpr, Grsf1, Grtp1, Grwd1, Grxcr1, Grxcr2, Gsap, Gsc, Gscdt, Gsdma2,
Gsdma3, Gsdmc, Gsdmc4, Gsdmd, Gsdme, Gse1, Gsg1, Gsg1l, Gsk3a, Gsk3b, Gskip, Gsn, Gspt1, Gspt2, Gsr, Gss, Gsta3, Gsta4, Gsta5, Gstcd, Gstk1, Gstm1, Gstm2, Gstm3, Gstm4,
Gstm5, Gstm7, Gsto1, Gsto2, Gstp1, Gstp3, Gstt1, Gstt2, Gstt3, Gstz1, Gtf2a1, Gtf2a2, Gtf2b, Gtf2e1, Gtf2e2, Gtf2f1, Gtf2f2, Gtf2h1, Gtf2h2, Gtf2h3, Gtf2h4, Gtf2h5, Gtf2i, Gtf2ird1, Gtf2ird2,
Gtf3a, Gtf3c1, Gtf3c2, Gtf3c3, Gtf3c4, Gtf3c5, Gtf3c6, Gtpbp1, Gtpbp10, Gtpbp2, Gtpbp3, Gtpbp4, Gtpbp6, Gtpbp8, Gtse1, Gtsf1, Guca2b, Gucd1, Gucy1a1, Gucy1a2, Gucy1b2, Gucy2e, Gucy2g, Guf1, Guk1,
Gulp1, Gusb, Gvin1, Gxylt1, Gxylt2, Gyg1, Gypc, Gys1, Gzf1, Gzmb, Gzmc, Gzme, Gzmk, Gzmm, H13, H1f0, H1f1, H1f10, H1f2, H1f3, H1f4, H1f8, H2-Aa, H2-Ab1, H2-D1,
H2-DMa, H2-DMb1, H2-DMb2, H2-Eb1, H2-Eb2, H2-K1, H2-M1, H2-M10.1, H2-M2, H2-M3, H2-M5, H2-Ob, H2-Q1, H2-Q10, H2-Q2, H2-Q4, H2-Q6, H2-Q7, H2-T10, H2-T13, H2-T22, H2-T23, H2-T24, H2-T25, H2-T5,
H2ab1, H2ac1, H2ac10, H2ac11, H2ac12, H2ac13, H2ac15, H2ac18, H2ac20, H2ac21, H2ac22, H2ac23, H2ac25, H2ac4, H2ac6, H2ac7, H2ac8, H2aj, H2al1o, H2ax, H2az1, H2az2, H2bc1, H2bc12, H2bc14,
H2bc18, H2bc21, H2bc22, H2bc27, H2bc3, H2bc4, H2bc7, H2bc9, H3-3a, H3c1, H3c2, H4c1, H60b, H6pd, Haao, Habp2, Habp4, Hacd1, Hacd2, Hacd3, Hacd4, Hace1, Hacl1, Hacl2, Hadh,
Hadha, Hadhb, Hagh, Haghl, Hal, Hamp, Hand1, Hap1, Hapln1, Hapln2, Hapln4, Harbi1, Hars1, Hars2, Has3, Haspin, Hat1, Haus1, Haus2, Haus3, Haus4, Haus5, Haus6, Haus7, Haus8,
Havcr2, Hax1, Hbb-bh1, Hbb-bs, Hbegf, Hbp1, Hbq1b, Hbs1l, Hc, Hcar2, Hccs, Hcfc1, Hcfc1r1, Hcfc2, Hck, Hcls1, Hcn1, Hcn2, Hcn4, Hcrtr1, Hcrtr2, Hcst, Hdac1, Hdac10, Hdac11,
Hdac4, Hdac5, Hdac6, Hdac7, Hdac8, Hdac9, Hdc, Hddc2, Hddc3, Hdgf, Hdgfl2, Hdgfl3, Hdhd2, Hdhd3, Hdhd5, Hdlbp, Heatr1, Heatr3, Heatr4, Heatr5a, Heatr5b, Heatr6, Heatr9, Hebp1, Hebp2,
Heca, Hectd1, Hectd2, Hectd3, Hectd4, Hecw2, Heg1, Helb, Hells, Helq, Helz, Helz2, Hemgn, Hemk1, Hemk2, Henmt1, Hepacam2, Herc1, Herc2, Herc3, Herc4, Herc6, Herpud1, Herpud2, Hes1,
Hes2, Hes6, Hes7, Hexa, Hexb, Hexd, Hexim1, Hexim2, Hey2, Heyl, Hfe, Hfm1, Hgd, Hgf, Hgh1, Hgs, Hgsnat, Hhat, Hhatl, Hhex, Hhip, Hhipl1, Hhipl2, Hibadh, Hibch,
Hic1, Hic2, Hid1, Hif1a, Hif1an, Hif3a, Higd1a, Higd1b, Higd2a, Hikeshi, Hilpda, Hinfp, Hint1, Hint2, Hint3, Hip1, Hip1r, Hipk1, Hipk2, Hipk3, Hipk4, Hira, Hirip3, Hist1h2ap, Hivep1,
Hivep2, Hivep3, Hjurp, Hk1, Hk2, Hk3, Hlcs, Hlf, Hltf, Hlx, Hmbox1, Hmbs, Hmces, Hmcn1, Hmcn2, Hmg20a, Hmg20b, Hmga1, Hmga2, Hmgb1, Hmgb2, Hmgb3, Hmgcl, Hmgcll1, Hmgcr,
Hmgcs1, Hmgcs2, Hmgn1, Hmgn2, Hmgn3, Hmgn5, Hmgxb3, Hmgxb4, Hmmr, Hmox1, Hmox2, Hmx1, Hmx2, Hmx3, Hnf1b, Hnf4a, Hnmt, Hnrnpa0, Hnrnpa1, Hnrnpa2b1, Hnrnpa3, Hnrnpab, Hnrnpc, Hnrnpd, Hnrnpdl,
Hnrnpf, Hnrnph1, Hnrnph2, Hnrnph3, Hnrnpk, Hnrnpl, Hnrnpll, Hnrnpm, Hnrnpr, Hnrnpu, Hnrnpul1, Hnrnpul2, Hoga1, Homer1, Homer2, Homer3, Homez, Hook1, Hook2, Hook3, Hopx, Hormad2, Hoxa1, Hoxa10, Hoxa11,
Hoxa2, Hoxa3, Hoxa4, Hoxa5, Hoxa7, Hoxa9, Hoxb13, Hoxb3, Hoxb5, Hoxb7, Hoxb8, Hoxb9, Hoxc10, Hoxc11, Hoxc13, Hoxc4, Hoxc5, Hoxc6, Hoxc8, Hoxc9, Hoxd1, Hoxd12, Hoxd13, Hoxd3, Hoxd8,
Hoxd9, Hp, Hp1bp3, Hpca, Hpcal1, Hpcal4, Hpd, Hpdl, Hpf1, Hpgd, Hpgds, Hpn, Hprt1, Hps1, Hps3, Hps4, Hps5, Hps6, Hpse, Hpx, Hr, Hras, Hrc, Hrct1, Hrh1,
Hrh2, Hrh4, Hrob, Hs1bp3, Hs2st1, Hs3st3a1, Hs3st3b1, Hs3st5, Hs6st1, Hs6st3, Hsbp1, Hscb, Hsd11b1, Hsd17b1, Hsd17b10, Hsd17b11, Hsd17b12, Hsd17b14, Hsd17b2, Hsd17b4, Hsd17b7, Hsd17b8, Hsd3b6, Hsd3b7, Hsdl1,
Hsdl2, Hsf1, Hsf2, Hsf2bp, Hsf3, Hsf4, Hsf5, Hsfy2, Hsh2d, Hsp90aa1, Hsp90ab1, Hsp90b1, Hspa12a, Hspa12b, Hspa13, Hspa14, Hspa1a, Hspa1b, Hspa1l, Hspa2, Hspa4, Hspa4l, Hspa5, Hspa8, Hspa9,
Hspb1, Hspb2, Hspb3, Hspb6, Hspb7, Hspb8, Hspb9, Hspbap1, Hspbp1, Hspd1, Hspe1, Hspg2, Hsph1, Htatip2, Htatsf1, Htr1a, Htr1b, Htr2a, Htr2b, Htr3a, Htr6, Htr7, Htra1, Htra2, Htra3,
Htra4, Hunk, Hus1, Hus1b, Huwe1, Hvcn1, Hyal1, Hyal2, Hyal3, Hyal5, Hycc1, Hycc2, Hydin, Hyi, Hykk, Hyls1, Hyou1, Hypk, Iah1, Iapp, Iars1, Iars2, Iba57, Ibsp, Ibtk,
Ica1, Ica1l, Icam1, Icam2, Icam4, Icam5, Ice1, Ice2, Icmt, Icos, Id1, Id2, Id3, Id4, Ide, Idh1, Idh2, Idh3a, Idh3b, Idh3g, Idi1, Idnk, Ido1, Ido2, Ids,
Idua, Ier2, Ier3, Ier3ip1, Ier5, Ier5l, Iffo1, Iffo2, Ifi202b, Ifi203, Ifi204, Ifi205, Ifi206, Ifi207, Ifi208, Ifi209, Ifi211, Ifi213, Ifi27, Ifi27l2b, Ifi30, Ifi35, Ifi44, Ifi44l, Ifi47,
Ifih1, Ifit1, Ifit1bl1, Ifit1bl2, Ifit2, Ifit3, Ifit3b, Ifitm10, Ifitm2, Ifitm3, Ifitm6, Ifna14, Ifna4, Ifna6, Ifna9, Ifnar1, Ifnar2, Ifnb1, Ifne, Ifng, Ifngr1, Ifngr2, Ifnk, Ifnlr1, Ifrd1
